Fascaplysin
Homo sapiens, DSigDB

Evidence: PubChem bioassay activity

Targets (2):
- STK33 (serine/threonine kinase 33)
- MITF (melanocyte inducing transcription factor)
